Transcription factor: ZNF865 (zinc finger protein 865)
Species: Homo sapiens
Database: ChEA3 tissue library, brain
Content: genes co-expressed with the factor in samples of this tissue

Co-expressed genes (300):
SCAF1, ATN1, PRRC2A, CIC, PRR12, TESK1, FKBP8, TMEM259, IRF2BP1, GRK2, LRRC4B, LMTK3, MTSS2, BTBD2, NLGN2, GNB1, ANAPC2, NYAP1, PRKCSH, SBF1, GRINA, CACNG7, INTS1, GDI1, RUSF1,
CLIP2, SREBF2, ARHGDIA, GSK3A, MAZ, ZNF358, KLC2, PIP5K1C, CEP170B, MEGF8, CLPTM1, ADGRL1, PNPLA6, ZC3H7B, NRXN2, SNRNP70, TLE5, GNAS, PITPNM1, PRR36, MAPK8IP3, PACS1, BSG, BRSK1, EVI5L,
TNPO2, NCOR2, ACAP3, PDZD4, CADM4, ATXN2L, DAB2IP, AP2A1, MINK1, ADGRB2, AJM1, APC2, TAOK2, AGAP3, GIT1, PPP1R12C, MAP3K10, USF2, GRIK5, KIFC2, PPP1R9B, PALM, LENG8, TMEM132A, SLC22A17,
MGRN1, RUSC2, EEF1A2, NACC1, FASN, TMEM240, TSSK5P, ZMIZ2, DVL1, TTYH3, ARHGAP23, PKD1P1, RAI1, NUCB1, RPS6KA4, MAPK8IP1, PRKACA, CTIF, PPP6R1, NFE2L1, POLR2A, OGFR, SKI, NISCH, PPP2R5B,
STRN4, GGT7, DLG4, CAMSAP3, ABHD8, FURIN, BAG6, USP20, PLD3, HCN2, TNK2, CLSTN3, IDUA, ARFGAP1, U2AF2, MIB2, SAMD14, PLEKHM2, DMPK, RP11-5A19.5, PPFIA3, SPEG, MAFK, ARHGEF2, NFIX,
ATXN7L3, SCRT1, MTCL2, RAB5C, LRP1, DUSP8, HDAC10, NUMA1, UBALD1, PSAP, TFE3, ABCA3, PTPA, MLF2, ARHGAP33, CLIP3, NSMF, CLSTN1, PLEC, KIF1A, RP11-958N24.1, ATP6AP1, PKD1, SEPTIN5, SUN2,
HDAC5, UBA1, PLPPR2, PPAN-P2RY11, ATP13A2, GAS2L1, APLP1, CELF3, SGSM2, DIRAS1, NEURL4, UPF1, DNAJB2, FAM131B, RHOB, AC255361.1, PLXNB2, TMEM151B, CIZ1, RAB11B, FBRS, INF2, ARHGEF17, ACADVL, PEA15,
CAMTA2, SLC9A3, CLUH, TMEM59L, MAP4, MLLT6, AP2B1, CTXN1, SF3A2, KCNC3, PKN1, CAPNS1, MAST1, ATP1A3, SH3GLB2, GNAO1, TBC1D9B, CAPN1, IGLON5, MGAT5B, SIN3B, SLC8A2, ASPNAT, MAPRE3, BEGAIN,
DGKZ, ADD1, CD81, SEMA6B, GPSM1, SYMPK, JPH4, ZER1, TOM1L2, PFKP, CTSD, PRRT2, ATP2A2, STMN3, LLGL1, PANX2, SCAMP5, TBKBP1, DGCR2, GPR162, NDST1, IGSF8, CHERP, CASKIN1, ZBTB47,
MEF2D, NPDC1, RAB1B, DPP7, JPH3, WBP2, DNAJC5, EEF2, PSD, CNTFR, OLFM2, RAPGEF1, SHANK1, L1CAM, TIMP2, ZBTB4, TNXB, AP2M1, RP5-1187M17.10, RIPOR1, ITM2C, PHF1, CRTC1, FBXL19, MBOAT7,
SYNGAP1, HNRNPUL2, APBB1, ACTN4, IQSEC3, B4GALNT4, ZYX, KNDC1, GDF1, TMEM94, SEPTIN3, THRA, SEZ6L2, PCSK1N, MAPK8IP2, GPC1, TEKTIP1, ATP1A1, HID1, SLC25A23, TMEM63B, RAVER1, RAB11FIP5, NBL1, SFXN3,
ARHGEF25, SRCIN1, IQSEC2, GIPC1, CENPB, CELSR2, AGRN, LIMK1, UNC5A, PTPN23, ISY1-RAB43, LTBP3, TRIM28, CDC42BPB, CNTNAP1, PACS2, SPTBN2, IQSEC1, KLHDC3, FBXL16, WNK2, CARM1, TBC1D17, TTBK1, MGAT3
